nuclear type mitochondrial complex I deficiency 14
Homo sapiens, Alliance of Genome Resources disease annotations

A nuclear type mitochondrial complex I deficiency that has material basis in homozygous or compound heterozygous mutation in the NDUFA11 gene on chromosome 19p13.3.

Identifier: DOID:0112094
Synonyms: MC1DN14; NDUFA11-RELATED CONDITION
Parent terms: is a autosomal recessive disease; is a nuclear type mitochondrial complex I deficiency
Evidence codes: IAGP association of genotype and phenotype

Associated genes (1):
- NDUFA11 (NADH:ubiquinone oxidoreductase subunit A11): implicated, IAGP
